Organism: Homo sapiens
Source: ChEA3 tissue library, ovary
Content: genes co-expressed with the factor in samples of this tissue

Co-expressed genes (300):
OR7E111P, RP11-456J20.1, OR4A48P, CARM1LP, PRDX2P2, MTND5P27, TRIM63, C1DP4, RP11-369G6.2, MTND1P8, AL356585.1, AL356585.2, GPR101, AZU1P1, PLA2G2C, RPS10P20, RP11-486O13.3, IGHV3-25, RP11-46B11.2, RPL12P30, TRAF6P1, AC000374.1, CFAP144P2, PGAM1P12, RPL7AP73,
BNIP3P27, RP11-341G5.2, RP11-312J18.5, CARD8, GAPDHP47, RP11-490H24.5, RP11-485M7.1, RP11-409C19.2, BNIP3P37, PGAM1P9, HNRNPA1P53, AL365273.1, NDUFAF4P1, RPAP1, CTD-2102P23.1, MEIG1, IGLL3P, ENPP7P12, ASMT, PHB1P5, RP11-1G11.2, GCNT1P1, FAM9A, GEMIN8P4, DDX11L9,
PGAM1P10, RP11-77K12.7, SIRPD, AC010240.2, RP11-757G14.3, RP11-52B19.10, RP11-113A11.1, MYL4, GNPDA2, RP11-464D20.2, RP3-347M6.2, TREH, CAV3, RP11-386M24.4, RP11-570L14.1, CELP, GAPDHP70, NUDT7, RP11-631M6.2, RP11-455G16.1, AC067945.3, SUCLG2P4, CDHR3, CBX1P2, ZNF705D,
GAPDHP55, RP11-325E14.5, MAP1LC3BP1, RP11-1099M24.7, LL0XNC01-116E7.5, RP11-124D2.7, PGAM1P6, MTCO1P11, RP11-686D22.7, RP11-145E5.5, TTF1, RP11-446E24.4, RP11-229P13.27, FTLP14, RP11-474D14.2, RP11-603B24.1, HMGCLL1, RP11-655B23.1, RP13-75G22.1, TBX19, RBM28, ATF4P3, POLR3GP1, RP1-95L4.2, TAL1,
COG7, TEX9, LL0XNC01-16G2.1, MTHFD2P1, RPL5P13, ZNF660, BPIFB4, AC092798.2, FABP5P11, KBTBD12, GABRB2, AC006116.27, TMPRSS7, VSX1, PTMAP4, CTD-2248H3.1, MPZ, ABHD1, KLF4P1, RP11-266I3.1, C9orf78, RP13-582O9.6, KARS1P3, PNLIPP1, TAS2R64P,
SIRT2, AHCYP7, GGT8P, GAPDHP38, FAM8A6P, USP17L15, NALCN, RP11-797H7.1, TBL1Y, ASB11, MDS2, MTCO1P18, ZBTB8OSP2, YBX1P10, DCAF1, SPIN2A, AL135791.1, RP11-163E9.2, GBA1LP, NDE1P2, TGFBR3, RP3-375P9.2, CFAP73, KCTD9P5, RP11-791G16.2,
GOT2, RWDD4P2, CTD-3006G17.2, PTTG2, HSP90AB4P, RP11-192C21.1, TEX14, SPAG8, ATAT1, PDSS1P1, RP11-678L1.1, TLK1, TAF3, OR52N2, TEX47, NUP160, SLC60A2P1, RP11-10L12.2, CCSER1, ALDH5A1, RP11-249L21.4, NAV3, TBC1D3, AP000357.4, KRT18P63,
RP11-341N2.5, ARHGAP35, KCNK17, AK8, RP11-134E15.2, EPHA7, GOT2P2, CTAGE3P, JHY, UBE2MP1, KIAA0408, ADGRB3, ZMAT1, TBC1D3C, SLC4A5, STX16-NPEPL1, CKS1BP6, RP11-1415C14.4, RP11-788M5.3, RP11-480I12.9, TRIM21, ELOCP33, MACIR, KCTD11, NOL6,
PABPC1P1, C20orf96, RAPGEF2, SERBP1P5, CACNA1E, RP11-381E24.1, RCC2P6, USP17L19, SMAP2, TTLL9, RP11-126O22.9, LINC00680, ANXA2R, CRACDL, FER, ERLEC1P1, ASPRV1, DNAH7, TMCO5B, PITPNM2, DNAJC30, TMEM143, TSLIG1, CYP2C19, POM121L14P,
RP11-321N4.5, CTC-232P5.4, VSIG1, TMEM80, RP11-63K6.1, MEIS2, ANKRD7, TMPRSS11B, TRAPPC6B, LYPD5, SLC7A9, ZBTB3, RP11-315D13.1, BCRP2, SLC18A1, ZNF613, SLC2A3P1, FANCD2P2, TLE1, RP11-322E11.1, HERC2P3, PDILT, UCP3, TATDN1P1, SVIL,
FBXW12, NUDT22, SMIM21, AC016894.1, RP11-43F13.1, BDH2P1, USB1, GRIP2, TPH1, SLC37A1, ZNF141, TAS2R20, MECOM, ZNF214, ARL17B, CH507-9B2.4, DLGAP1, FBXO25, SLC10A2, LRRC63, ZNF277, CTC-471F3.5, VPS35L, BTN2A2, GTF2IP11,
HACL1, SGPP2, CLEC14A, KCNJ13, RP5-1132H15.3, SLC24A3, ZC3H12D, TAS2R46, SOWAHD, AC004076.9, TTLL11, MDGA1, LST1, PKNOX2, SYN3, MLLT6, RP11-136C24.3, CLEC17A, PGA3, GRK4, KCNA7, BAIAP2L1, RP11-640N20.8, SLC3A1, PATZ1

Transcription factor: ZNF418 (zinc finger protein 418)
